GO term: nucleotidase activity
Species: Canis lupus familiaris
Database: Gene Ontology annotations
Description: Catalysis of the reaction: a nucleotide + H2O = a nucleoside + phosphate.
Identifier: GO:0008252
Parent terms: is a phosphatase activity
Child terms with annotated genes: 5'-nucleotidase activity (13); 3'-nucleotidase activity (2); 3'(2'),5'-bisphosphate nucleotidase activity (2)
Aspect: molecular function
Evidence codes: IEA electronic annotation

Genes annotated directly (2):
- NT5C (5', 3'-nucleotidase, cytosolic): enables, IEA
- NT5M (5',3'-nucleotidase, mitochondrial): enables, IEA

Further genes annotated to more specific terms (13):
ACP3 BPNT1 BPNT2 HDDC2 LOC106559724 NT5C1A NT5C1B NT5C2 NT5C3A NT5DC1 NT5DC2 NT5DC3 NT5E
